Phenotype: resistance to chemicals: decreased (MM4)
Species: Candida albicans SC5314
Database: Candida Genome Database phenotype annotations
Parent terms: is a resistance to chemicals: decreased

Genes whose perturbation gives this phenotype (1):
- HSP90 (Hsp90 family chaperone): null, heterozygous diploid, classical genetics, 16-fold increase in sensitivity PMID:39754582
